Set: ISG15 antiviral mechanism
Species: Homo sapiens
Database: Harmonizome dataset Reactome Pathways 2024
Link: https://reactome.org/PathwayBrowser/#/R-HSA-1169408
Set type: pathway
Association: protein-pathway associations from curated pathways
Measurement: association by literature curation

Genes (75):
NUP54 RANBP2 PPM1B EIF4A2 NUP58 UBE2N UBC NUP43 EIF2AK2 EIF4G1 IFIT1 NUP35 TRIM25 PIN1 NUP85 NUP153 NEDD4 NUP155 SEH1L EIF4E EIF4G2 EIF4A1 HERC5 SEC13 NUP88
KPNA2 KPNA3 PLCG1 NUP37 POM121C KPNA7 UBA7 NUP133 NUP98 TPR EIF4G3 GNL3 NUP93 KPNA4 STAT1 NDC1 AAAS NUP62 IRF3 USP18 NUP214 KPNA1 EIF4E2 JAK1 FLNB
EIF4E3 KPNA5 RIGI UBB NUP188 NUP210 POM121 NUP160 NUP50 KPNB1 EIF4A3 NUP107 MX2 MX1 RPS27A UBE2L6 ARIH1 BECN1 NUP42 RAE1 MAPK3 ISG15 UBE2E1 UBA52 NUP205
